# ABeta amyloidosis, Arctic type

Organism: Homo sapiens
Source: Orphanet rare diseases and associated genes

A form of hereditary cerebral hemorrhage with amyloidosis characterized by an age of onset of 54-61 years and progressive Alzheimer's disease-like dementia. This subtype is due to a mutation in the APP gene (21q21.2), encoding the beta-amyloid precursor protein. This mutation causes an increased accumulation of amyloid-beta protein in the walls of the arteries and capillaries of the meninges, cerebellar cortex and cerebral cortex, leading to the weakening and eventual rupture of these vessels.

Associated genes (1):
- APP (amyloid beta precursor protein): disease-causing germline mutation(s), PMID:18413473

Identifier: ORPHA:324723
Parent terms: is a Hereditary cerebral amyloid angiopathy
